mannose transmembrane transporter activity
Aspergillus nidulans FGSC A4, Gene Ontology annotations

Enables the transfer of mannose from one side of a membrane to the other. Mannose is the aldohexose manno-hexose, the C-2 epimer of glucose. The D-(+)-form is widely distributed in mannans and hemicelluloses and is of major importance in the core oligosaccharide of N-linked oligosaccharides of glycoproteins.

Identifier: GO:0015578
Synonyms: mannose permease activity
Parent terms: is a hexose transmembrane transporter activity
Aspect: molecular function
Evidence codes: IDA direct assay

Genes annotated directly (1):
- ANIA_05860 (hexose transporter mstE): enables, IDA PMID:16418173
